Organism: Danio rerio
Source: Alliance of Genome Resources disease annotations
Evidence codes: IC inferred by curator; IEA electronic annotation; TAS traceable author statement

Associated genes (19):
- specc1lb (sperm antigen with calponin homology and coiled-coil domains 1-like b): implicated, TAS PMID:25357034
- meis2a (Meis homeobox 2a): implicated via orthology, IEA based on MEIS2 (Hsa)
- crispld2 (cysteine rich secretory protein LCCL domain containing 2): implicated, TAS PMID:29899370; IC PMID:22887593
- gstt1b (glutathione S-transferase theta 1b): implicated via orthology, IEA based on GSTT1 (Hsa)
- phyh (phytanoyl-CoA 2-hydroxylase): implicated via orthology, IEA based on PHYH (Hsa)
- meis2b (Meis homeobox 2b): implicated via orthology, IEA based on MEIS2 (Hsa)
- myh9a (myosin, heavy chain 9a, non-muscle): implicated via orthology, IEA based on MYH9 (Hsa)
- axin2 (axin 2 (conductin, axil)): implicated via orthology, IEA based on AXIN2 (Hsa)
- loxhd1a (lipoxygenase homology PLAT domains 1a): implicated via orthology, IEA based on LOXHD1 (Hsa)
- loxhd1b (lipoxygenase homology PLAT domains 1b): implicated via orthology, IEA based on LOXHD1 (Hsa)
- gstm.2 (glutathione S-transferase mu tandem duplicate 2): implicated via orthology, IEA based on GSTM1 (Hsa)
- acss2 (acyl-CoA synthetase short chain family member 2): implicated via orthology, IEA based on ACSS2 (Hsa)
- si:dkey-30c15.12 (si:dkey-30c15.12): implicated via orthology, IEA based on CDH1 (Hsa)
- gstt1a (glutathione S-transferase theta 1a): implicated via orthology, IEA based on GSTT1 (Hsa)
- myh9b (myosin, heavy chain 9b, non-muscle): implicated via orthology, IEA based on MYH9 (Hsa)
- tfap2a (transcription factor AP-2 alpha): implicated via orthology, IEA based on Tfap2a (Mmu)
- msx1a (muscle segment homeobox 1a): implicated via orthology, IEA based on Msx1 (Mmu)
- cdh1 (cadherin 1, type 1, E-cadherin (epithelial)): implicated via orthology, IEA based on CDH1 (Hsa)
- gstm.1 (glutathione S-transferase mu, tandem duplicate 1): implicated via orthology, IEA based on GSTM1 (Hsa)

Further genes annotated to more specific terms (66):
satb2 six2b pomt1 arhgap29a irf6 kif7 lrrc32 sumo1 sdc2 alx1 fgfr1b gdf6a acvr1l chuk mthfd1a mthfd1b slc19a1 tp63 dlx4a tgfbr2a tbx22 prmt1 nectin1a specc1la col2a1b
tubb5 tgfbr2b six2a b3glctb bmp4 flnba golgb1 tox3 fgfr1a col2a1a b3glcta foxe1 yap1 amotl1 trim9 ror2 colec11 cdc42 col21a1 flnbb mapre2 gdf6b kdm1a grhl3 col11a2
nectin1b ctnnd1 ufd1l capzb stac3 mid1 nog3 ripk4 arhgap29b fgf1a dlx4b nog1 mthfr hoxa2b fgf1b nedd4l

Disease: orofacial cleft
A physical disorder that is characterized by cleft lip and/or cleft palate that result in feeding, speech and hearing problems caused by failures during development.
Identifier: DOID:0050567
Synonyms: CLEFT LIP/PALATE; cleft lip or cleft palate; nonsyndromic cleft lip/palate; nonsyndromic orofacial cleft; OFC; orofacial clefting
Parent terms: is a physical disorder; is a syndrome; is a Jaw Abnormalities; is a Mouth Abnormalities; is a lip disease
Child terms with annotated genes: craniofaciocardiohepatic syndrome (1); orofacial cleft 5 (1); orofacial cleft 7 (2); orofacial cleft 8 (1); orofacial cleft 10 (1); orofacial cleft 11 (1); orofacial cleft 15 (2); orofacial cleft 6 (1); oblique facial clefting 1 (2); cleft palate (53); cleft lip (38)
